CD10+ B cell, Brain
Mus musculus, CellMarker 2.0

Papers: Benchmarking atlas-level data integration in single-cell genomics. Nature methods 2021 (PMID 34949812)
Tissue: Brain
Condition: normal

Marker genes (1):
- Mmp12 (matrix metallopeptidase 12): reported as MME; experiment (PMID 34949812)
